Organism: Gallus gallus
Source: Gene Ontology annotations
Aspect: biological process
Evidence codes: IBA biological aspect of ancestor; IEA electronic annotation

Genes annotated directly (1):
- TNFRSF21 (TNF receptor superfamily member 21): involved in, IBA; IEA

GO term: oligodendrocyte apoptotic process
Any apoptotic process in an oligodendrocyte. Oligodendrocytes belong to a class of large neuroglial (macroglial) cells in the central nervous system, where they form the insulating myelin sheath of axons.
Identifier: GO:0097252
Parent terms: is a glial cell apoptotic process
